GO term: very long-chain fatty acid metabolic process
Species: Canis lupus familiaris
Database: Gene Ontology annotations
Description: The chemical reactions and pathways involving a very long-chain fatty acid. A very long-chain fatty acid has an aliphatic tail containing more than 22 carbons.
Identifier: GO:0000038
Synonyms: very long chain fatty acid metabolic process; very-long-chain fatty acid metabolic process; very-long-chain fatty acid metabolism
Parent terms: is a fatty acid metabolic process
Child terms with annotated genes: very long-chain fatty acid catabolic process (5); very long-chain fatty acid biosynthetic process (13)
Aspect: biological process
Evidence codes: IBA biological aspect of ancestor; IEA electronic annotation

Genes annotated directly (3):
- ACOX2 (acyl-CoA oxidase 2): involved in, IBA; IEA
- ACSL6 (acyl-CoA synthetase long chain family member 6): involved in, IBA
- PEX2 (peroxisomal biogenesis factor 2): involved in, IBA; IEA

Genes annotated directly: involved in, IEA (5):
- ACOX1 (acyl-CoA oxidase 1)
- ACAA1 (acetyl-CoA acyltransferase 1)
- ABCD2 (ATP binding cassette subfamily D member 2)
- ACSBG1 (acyl-CoA synthetase bubblegum family member 1)
- ABCD1 (ATP binding cassette subfamily D member 1)

Further genes annotated to more specific terms (16):
HACD1, LOC119869278, HACD3, ELOVL4, TECR, ABCD4, ABCD3, ELOVL1, ELOVL7, ELOVL5, HACD2, ELOVL3, ELOVL6, HACD4, ELOVL2, TECRL
